Organism: Homo sapiens
Source: Harmonizome dataset GeneRIF Biological Term Annotations
Set type: biological term
Association: gene-biological term associations from literature-supported statements describing functions of genes
Measurement: association by literature curation

Genes (165):
C1GALT1C1, TLR3, CD36, SP4, TNF, SDC1, ARF6, VEGFC, CRYAA, EPAS1, TNFAIP8, MYO1C, STAT3, ETS2, ADAM17, GDNF, NRP1, SEMA3A, SP1, PTPN9, ATP6V0C, NEWENTRY, FLT1, SRC, MIR217,
GTF2I, PDGFRA, PTPN2, GABARAP, TKTL1, STX6, PTPN11, PTK2, SP3, VEGFB, PIGF, DNM2, CXCR4, F2R, MMP1, ITGA5, VEGFD, FUT8, ITGA2, NFKB1, GREM1, MAPK11, CD44, EPOR, SYK,
MAPK1, NFATC2, THBS1, MET, KRAS, TGM2, ESR1, ENG, ITGB3, NOS3, CCR7, CBL, CYTH2, HSPA5, TXNIP, DCBLD2, FGFR1, MAPK3, MIR484, PGF, PLXNA1, PIK3C2A, VWF, RAB7A, RAB11A,
MKI67, ALOX15, P2RY2, RET, HIF1A, NAMPT, RAC1, PDGFRB, CXCR2, MAPK6, ITGAV, PLCB3, TP53, ADAMTS1, CXCL8, KLK1, VEGFA, PDGFA, PTPN1, TNFRSF11B, F13A1, PCSK7, PIK3R1, TIMP2, NOTCH4,
NCOA3, MCAM, MYOF, GTF2IRD1, AKT1, ST3GAL5, RPS6KB1, ADM, APP, KIT, IGF2BP3, DCN, DMP1, FGF2, FLT4, CD47, MIR642A, CDKN1B, ASAP1, MIR15B, FASN, HGS, ADAMTS13, NR3C2, MIR185,
PLCG1, UQCRB, BTRC, MMP9, EGFR, ANGPT2, IGF1R, HSPG2, IFIH1, HSPA4, FGFR2, PRDX2, ITGA6, PDCL3, PRKACA, PCSK5, FOXP3, PTN, HSP90AA1, CA9, PRKAA1, TEK, CDH5, IQSEC1, ARHGAP1,
MMP14, GSK3B, S1PR1, LGALS3, TGFB1, PCNA, CTTN, PIK3CA, SHC1, RAB5A, KDR, GRB10, PTHLH, GAB1, SERPINE1

Gene set: vegfr2
